GO term: calcium-dependent ATPase activity
Species: Macaca mulatta
Database: Gene Ontology annotations
Description: Catalysis of the reaction: ATP + H2O = ADP + phosphate. This reaction requires the presence of calcium ion (Ca2+).
Identifier: GO:0030899
Parent terms: is a ATP-dependent activity
Aspect: molecular function
Evidence codes: IEA electronic annotation

Genes annotated directly (2):
- ATP2A3 (ATPase sarcoplasmic/endoplasmic reticulum Ca2+ transporting 3): enables, IEA
- ATP2B2 (ATPase plasma membrane Ca2+ transporting 2): enables, IEA
